Disease: autosomal recessive spinocerebellar ataxia 32
Species: Xenopus laevis
Database: Alliance of Genome Resources disease annotations
Description: An autosomal recessive cerebellar ataxia characterized by onset of gait ataxia in the second or third decade of life that has material basis in homozygous or compound heterozygous mutation in the PRDX3 gene on chromosome 10q26.
Identifier: DOID:0070413
Synonyms: SCAR32
Parent terms: is a autosomal recessive cerebellar ataxia
Evidence codes: IEA electronic annotation

Associated genes (2):
- prdx3.L (peroxiredoxin 3 L homeolog): implicated via orthology, IEA based on PRDX3 (Hsa)
- prdx3.S (peroxiredoxin 3 S homeolog): implicated via orthology, IEA based on PRDX3 (Hsa)
